regulation of axonogenesis
Danio rerio, Gene Ontology annotations

Any process that modulates the frequency, rate or extent of axonogenesis, the generation of an axon, the long process of a neuron.

Identifier: GO:0050770
Parent terms: is a regulation of neuron projection development; is a regulation of anatomical structure morphogenesis
Regulates: regulates axonogenesis
Child terms with annotated genes: regulation of collateral sprouting (8); negative regulation of axonogenesis (5); positive regulation of axonogenesis (14)
Aspect: biological process
Evidence codes: IBA biological aspect of ancestor; IEA electronic annotation; IGI genetic interaction; IMP mutant phenotype; ISS sequence or structural similarity

Genes annotated directly (8):
- best1 (bestrophin 1): acts upstream of or within, IMP PMID:38317543
- dpysl2b (dihydropyrimidinase like 2b): acts upstream of or within, IGI with ZFIN:ZDB-GENO-230612-1, ZFIN:ZDB-MRPHLNO-121029-3 PMID:35929227; IGI with ZFIN:ZDB-MRPHLNO-050906-3, ZFIN:ZDB-MRPHLNO-121029-1 PMID:35929227; IMP PMID:35929227
- dpysl3 (dihydropyrimidinase like 3): acts upstream of or within, IGI with ZFIN:ZDB-GENO-230612-1, ZFIN:ZDB-MRPHLNO-121029-3 PMID:35929227; IGI with ZFIN:ZDB-GENO-230612-5 PMID:35929227; IGI with ZFIN:ZDB-MRPHLNO-050906-3, ZFIN:ZDB-MRPHLNO-121029-3 PMID:35929227; IMP PMID:35929227
- ephb3a (eph receptor B3a): involved in, ISS
- gan (gigaxonin): acts upstream of or within, IMP PMID:31503551
- plxna3 (plexin A3): involved in, IEA
- rmc1 (regulator of MON1-CCZ1): acts upstream of or within, IMP PMID:37216550
- sbf1 (SET binding factor 1): acts upstream of or within, IMP PMID:40066109

Genes annotated directly: involved in, IBA (6):
- arhgap35a (Rho GTPase activating protein 35a)
- arhgap35b (Rho GTPase activating protein 35b)
- lrrc4cb (leucine rich repeat containing 4C, genome duplicate b)
- pak1 (p21 protein (Cdc42/Rac)-activated kinase 1)
- tiam1b (TIAM Rac1 associated GEF 1b)
- tiam2b (TIAM Rac1 associated GEF 2b)

Further genes annotated to more specific terms (24):
- casp9 (caspase 9, apoptosis-related cysteine peptidase)
- cdh2 (cadherin 2, type 1, N-cadherin (neuronal))
- chodl (chondrolectin)
- clstn1 (calsyntenin 1)
- dip2ba (DIP2 acetate--CoA ligase B (putative)a)
- dscamb (DS cell adhesion molecule b)
- epha4a (eph receptor A4a)
- epha4b (eph receptor A4b)
- jupa (junction plakoglobin a)
- l1cama (L1 cell adhesion molecule, paralog a)
- l1camb (L1 cell adhesion molecule, paralog b)
- mapk14a (mitogen-activated protein kinase 14a)
- metrn (meteorin, glial cell differentiation regulator)
- mxra5a (matrix-remodelling associated 5a)
- nsmfb (NMDA receptor synaptonuclear signaling and neuronal migration factor b)
- pard3ab (par-3 family cell polarity regulator alpha, b)
- pik3ca (phosphatidylinositol-4,5-bisphosphate 3-kinase, catalytic subunit alpha)
- plxnb1a (plexin b1a)
- plxnb3 (plexin B3)
- plxnc1 (plexin C1)
- shtn1 (shootin 1)
- slit3 (slit homolog 3 (Drosophila))
- spast (spastin)
- tncb (tenascin Cb)
